# regulation of dendritic spine development

Organism: Canis lupus familiaris
Source: Gene Ontology annotations
Aspect: biological process
Evidence codes: IEA electronic annotation

Any process that modulates the rate, frequency, or extent of dendritic spine development, the process whose specific outcome is the progression of the dendritic spine over time, from its formation to the mature structure.

Genes annotated directly (1):
- PPFIA2 (PTPRF interacting protein alpha 2): involved in, IEA

Further genes annotated to more specific terms (13):
CUX2, PTPRS, NLGN1, CAPRIN2, C21orf91, DBNL, NEURL1, NGEF, SHANK3, FOXO6, CAPRIN1, CAMK1, PSEN1

Identifier: GO:0060998
Parent terms: is a regulation of developmental process
Regulates: regulates dendritic spine development
Child terms with annotated genes: positive regulation of dendritic spine development (11); negative regulation of dendritic spine development (3)
